Disease: subcutaneous panniculitis-like T-cell lymphoma
Species: Homo sapiens
Database: Alliance of Genome Resources disease annotations
Description: A primary cutaneous T-cell non-Hodgkin lymphoma characterized by infiltration of subcutaneous tissue by neoplastic alpha-beta cytotoxic T cells mimicking panniculitis. Homozygous or compound heterozygous mutation in the HAVCR2 gene may contribute to development of this disease, with some evidence of incomplete penetrance.
Identifier: DOID:0070662
Synonyms: HAVCR2-RELATED CONDITION; SPTCL
Parent terms: is a primary cutaneous T-cell non-Hodgkin lymphoma; is a panniculitis
Evidence codes: IAGP association of genotype and phenotype

Associated genes (1):
- HAVCR2 (hepatitis A virus cellular receptor 2): implicated, IAGP
